Gene list: CCP1
Organism: Saccharomyces cerevisiae
Source: YeastEnrichr library PPI Hubs BioGRID 2018
Set type: interaction partners of the named gene

Genes (52):
ADH1, AGTRAP, ALD4, ATP1, BFR1, BNI1, CCP1, CDC19, CIT1, CMTM5, COF1, CPR1, CYC1, CYT1, DFP3, DHH1, GPM1, HSC82, HSP10, HSP26, HSP60, HSP82, LSP1, MAGEA1, MAL2,
MDH1, MIA40, MIC60, PAT1, PCK1, PCP1, PDC1, PET9, PGK1, QCR2, SBP1, SOD1, SOD2, SRO9, SSB2, SSC1, TDH1, TDH2, TDH3, TEF1, TIM10, TPI1, TRF5, TRX2, TSA1,
UBQLN1, ZEO1
